GOMF_FATTY_ACID_OMEGA_HYDROXYLASE_ACTIVITY
Homo sapiens, MSigDB 2026.2.Hs, GO molecular function

fatty acid omega-hydroxylase activity

Exact source: GO:0120250

Members (9):
- CYP4A11 (cytochrome P450 family 4 subfamily A member 11)
- CYP4B1 (cytochrome P450 family 4 subfamily B member 1)
- CYP1A1 (cytochrome P450 family 1 subfamily A member 1)
- CYP4F3 (cytochrome P450 family 4 subfamily F member 3)
- CYP2U1 (cytochrome P450 family 2 subfamily U member 1)
- CYP4F2 (cytochrome P450 family 4 subfamily F member 2)
- CYP4V2 (cytochrome P450 family 4 subfamily V member 2)
- CYP4A22 (cytochrome P450 family 4 subfamily A member 22)
- CYP4F11 (cytochrome P450 family 4 subfamily F member 11)
